Organism: Caenorhabditis elegans
Source: Gene Ontology annotations
Aspect: cellular component
Evidence codes: IBA biological aspect of ancestor

Genes annotated directly (1):
- gei-13 (Gex-3-interacting protein 13): part of, IBA

GO term: NELF complex
A complex of five proteins, designated NELF-A, -B, -C, -D, and -E in human, that can physically associate with RNP polymerase II to induce transcriptional pausing.
Identifier: GO:0032021
Synonyms: negative elongation factor complex
Parent terms: is a transcription elongation factor complex
